# HEC265_ENDOMETRIUM

Organism: Homo sapiens
Source: Harmonizome dataset CCLE Cell Line Proteomics
Set type: cell line
Association: gene-cell line associations by differential expression of genes across cell lines
Measurement: protein expression by mass spectrometry

Endometrial Carcinoma cell line (Cancer Cell Line Encyclopedia)

Genes (355):
CFAP20, PECAM1, NLRX1, DTX3, RCHY1, MTG2, EOGT, DCUN1D1, EFHB, ECT2, USP22, DRG2, TTC12, GSN, NISCH, EXOC7, ANXA6, CNBP, C1S, DCAF7, UBE2C, USP32, RER1, USP28, RANBP1,
NT5C2, GTPBP2, VMA21, FZD1, ZNF276, GALNT6, TELO2, F8A1, NAGK, LAS1L, ZFAND1, NUFIP1, ATXN10, ZNF503, ATP11C, CCDC43, PAX9, HNRNPM, CBS, RPF2, NFU1, PDE3B, OSTM1, PDIA4, UQCRC1,
MAOA, SMG8, RPS4Y1, OTUB1, ERGIC3, VHL, BPNT1, TPD52, PTPRM, TJAP1, ERG28, POLR1A, SUMO3, OSBPL2, CDKN2A, CEBPG, PDIA3, PTDSS2, MAN2C1, METAP1, USP7, RTCB, ZCCHC7, KRT81, SUMO2,
ALDH9A1, TIPRL, NOCT, RFC1, DUSP3, ZNF185, POTEF, FBXO22, ACOT7, HKDC1, FLNA, INPP5B, ABRAXAS1, DDX28, ZC3H7B, PRUNE2, LCMT1, LAMC1, DDI2, PUM3, BDH1, ENDOD1, USP16, CCDC93, SOS1,
STARD3, CENPF, TIMP2, AMH, ANGEL1, FOXP1, TBK1, ZBTB20, MRPL2, HADHA, MND1, HMGA2, UBR5, DSG2, GSK3A, DES, TKFC, DHX16, FABP5, FHIP1B, STAT1, PPCDC, FLVCR1, IGFBP2, FARS2,
PTPRZ1, UBE3A, IVD, RNF6, TLN2, VAC14, KHK, ANTKMT, METTL1, TPT1, GNG5, RAB30, LUC7L3, HNRNPD, KRT76, JAM3, PMF1-BGLAP, KPNA1, RAB35, DNAJC21, PHF3, CLEC11A, DEPTOR, H2BC1, NR3C1,
COX6C, NME4, PABIR1, LONP1, GAS2L1, INA, PPWD1, RPS15A, OPA1, CASZ1, FAM89B, TOMM34, CASP4, MPHOSPH9, DIAPH3, DLST, SH2D4A, NME3, ELP2, CNRIP1, NANS, CADM1, EPRS1, VPS28, SPATS2,
SEC14L2, APEH, BCAS1, RFXAP, FDPS, CENPL, POSTN, SEC16A, RPL15, BOD1, SGSM3, POLE, TDP1, TFAM, KCTD13, USP13, DTD1, PSMD2, OFD1, PRRC2A, TSC22D3, KRT19, UBA1, CDS2, SYTL2,
RPAP1, EVL, GALNT2, GALC, ADCY5, VPS41, NUF2, METTL13, CLUH, RBM26, RIPK2, TUBB4B, DTX3L, MORF4L1, WDR33, PIN4, ELP4, RPP25, BIN2, PYROXD2, SLC25A5, RAB33B, RNMT, LSM2, UFM1,
CTSS, IGF2BP3, DHRS4L1, EXOC4, DOHH, EIF4G1, PFDN5, ZNF410, TP53RK, KLC4, ATXN2, EED, PARD3, CFAP36, HSPA8, LTN1, SMG9, MEPCE, PANK4, AACS, RPS9, HP1BP3, STAT2, HAUS2, PIN1,
DCTN3, PJA1, TTC28, AHSG, PRRC2B, SH3PXD2B, GNE, NOAZFP, NACC2, SEC14L1, FHIT, RPL31, CPD, TCTN2, IQCN, TUBGCP6, PSMC3IP, MAPK14, SH2B1, GRAMD4, S100A13, ANO10, MRPL47, FGD3, HMBS,
TSPAN1, NUBP1, MON2, ZSCAN26, BAIAP2, GLE1, MRPL19, MITF, DENR, KRT7, ANP32B, PACSIN2, MSTO1, TSC22D4, SENP7, APOH, ZNF460, GLUD1, AGO2, HSBP1, ZMAT2, POLR1F, RANBP3, MTHFS, USF1,
ALAD, UHRF1, ANTXR1, GNPNAT1, MAP1B, ZNHIT2, ANAPC11, HUWE1, PHKA2, USP8, LMTK2, CEP290, EIF2B5, FASTKD1, RSPRY1, CHEK1, FSD1L, PAK3, TXNL4A, PIK3C2B, WWP1, TRAF3, UBE2B, MRPL40, UGDH,
PARP4, SPCS2, EMG1, MOSPD1, KIAA1143, HECTD3, TOP3A, THG1L, RBM41, AASS, FOXK1, DIS3L2, PTPA, SNIP1, GPR108, RUNX1, USP11, JMY, MICAL3, TRIP13, IST1, TEX2, SEH1L, NUP214, SOX13,
SLC39A8, GPHN, ST7, CLDN6, FUBP3

Link: https://depmap.org/portal/cell_line/HEC265_ENDOMETRIUM
